# prematurely aged appearance

Organism: Homo sapiens
Source: Harmonizome dataset HPO Gene-Disease Associations
Set type: phenotype
Association: gene-phenotype associations by mapping disease genes to disease phenotypes
Measurement: association by data aggregation

Genes (71):
- GHR (growth hormone receptor)
- ATP6V0A2 (ATPase H+ transporting V0 subunit a2)
- RAB27A (RAB27A, member RAS oncogene family)
- LMNA (lamin A/C)
- RAB3GAP2 (RAB3 GTPase activating non-catalytic protein subunit 2)
- PLOD1 (procollagen-lysine,2-oxoglutarate 5-dioxygenase 1)
- MYO5A (myosin VA)
- PIK3R1 (phosphoinositide-3-kinase regulatory subunit 1)
- GTF2IRD1 (GTF2I repeat domain containing 1)
- PTPN22 (protein tyrosine phosphatase non-receptor type 22)
- ERCC8 (ERCC excision repair 8, CSA ubiquitin ligase complex subunit)
- EDNRB (endothelin receptor type B)
- BAZ1B (bromodomain adjacent to zinc finger domain 1B)
- TINF2 (TERF1 interacting nuclear factor 2)
- TWIST2 (twist family bHLH transcription factor 2)
- MTAP (methylthioadenosine phosphorylase)
- MED12 (mediator complex subunit 12)
- LIMK1 (LIM domain kinase 1)
- WRN (WRN RecQ like helicase)
- MITF (melanocyte inducing transcription factor)
- ELN (elastin)
- RFC2 (replication factor C subunit 2)
- USB1 (U6 snRNA biogenesis phosphodiesterase 1)
- RBBP8 (RB binding protein 8, endonuclease)
- NAA10 (N-alpha-acetyltransferase 10, NatA catalytic subunit)
- PAX3 (paired box 3)
- EDAR (ectodysplasin A receptor)
- TBL2 (transducin beta like 2)
- ERCC3 (ERCC excision repair 3, TFIIH core complex helicase subunit)
- ATRIP (ATR interacting protein)
- CEP152 (centrosomal protein 152)
- RAB3GAP1 (RAB3 GTPase activating protein catalytic subunit 1)
- B4GALT7 (beta-1,4-galactosyltransferase 7)
- WRAP53 (WD repeat containing antisense to TP53)
- ERCC4 (ERCC excision repair 4, endonuclease catalytic subunit)
- NHP2 (NHP2 ribonucleoprotein)
- ZMPSTE24 (zinc metallopeptidase STE24)
- ERCC6 (ERCC excision repair 6, chromatin remodeling factor)
- INSR (insulin receptor)
- KRT14 (keratin 14)
- DKC1 (dyskerin pseudouridine synthase 1)
- GTF2I (general transcription factor IIi)
- B3GALT6 (beta-1,3-galactosyltransferase 6)
- ANTXR1 (ANTXR cell adhesion molecule 1)
- RTEL1 (regulator of telomere elongation helicase 1)
- PCNT (pericentrin)
- CTC1 (CST telomere replication complex component 1)
- EDA (ectodysplasin A)
- ATR (ATR checkpoint kinase)
- GORAB (golgin, RAB6 interacting)
- KRT5 (keratin 5)
- NOP10 (NOP10 ribonucleoprotein)
- TERC (telomerase RNA component)
- PTDSS1 (phosphatidylserine synthase 1)
- FGFR2 (fibroblast growth factor receptor 2)
- TERT (telomerase reverse transcriptase)
- RECQL4 (RecQ like helicase 4)
- FBLN5 (fibulin 5)
- TFAP2A (transcription factor AP-2 alpha)
- SOX10 (SRY-box transcription factor 10)
- CPAP (centrosome assembly and centriole elongation protein)
- LMNB2 (lamin B2)
- SNAI2 (snail family transcriptional repressor 2)
- EDN3 (endothelin 3)
- PYCR1 (pyrroline-5-carboxylate reductase 1)
- COL3A1 (collagen type III alpha 1 chain)
- CLIP2 (CAP-Gly domain containing linker protein 2)
- SLC2A10 (solute carrier family 2 member 10)
- ATM (ATM serine/threonine kinase)
- ZNF469 (zinc finger protein 469)
- EFEMP2 (EGF-like fibulin extracellular matrix protein 2)

Link: http://compbio.charite.de/hpoweb/showterm?id=HP:0007495
